microRNA set: BC024139
Species: Mus musculus
Database: miEAA, miRTarBase mature

microRNAs (3):
- mmu-miR-298-5p
- mmu-miR-3474
- mmu-miR-709
